Compounds and their targets, DGIdb
Organism: Homo sapiens
Each line gives the genes, then the name.

NRAS (OncoKB) -> IODINE I 131-6-BETA-IODOMETHYL-19-NORCHOLESTEROL
NRAS (TTD) -> Mutant ras vaccine
NRAS (TTD) -> Reovirus
NRG1 (CIViC); ERBB3 (antibody, inhibitor; ChEMBL, GuideToPharmacology, TALC, TTD); EGFR (inhibitor; TALC) -> SERIBANTUMAB
NRG1 (NCI) -> MONOCLONAL ANTIBODY ICR62
NRG1 (NCI) -> N-ETHYL-N-NITROSOUREA
NRG1 (NCI) -> FIBRIN SEALANT
NRG1 (NCI) -> COMPOUND 32
NRP1 (GuideToPharmacology) -> EG00229
NRP1 (GuideToPharmacology) -> EG01377
NRP1 (TEND, TTD); VEGFA (inhibitor; ChEMBL, PharmGKB, TdgClinicalTrial) -> PEGAPTANIB
NRP1 (TTD) -> RG7347
NRP1 (TdgClinicalTrial) -> ANTI-NRP1 MAB
NRP1 (inhibitor; ChEMBL) -> VESENCUMAB
NSD2 (DTC); WRN (DTC) -> 3,4,5,6-TETRACHLORO-[1,2]BENZOQUINONE
NSD2 (inhibitor; GuideToPharmacology); NSD1 (inhibitor; GuideToPharmacology); EZH2 (inhibitor; GuideToPharmacology) -> COMPOUND 15A [PMID: 36642961]
NT5C2 (CIViC) -> ARABINOSYLGUANINE
NT5E (NCI) -> TINIDAZOLE
NT5E (TTD) -> PMID28870136-Compound-37
NT5E (TTD) -> PMID28870136-Compound-39
NT5E (TTD) -> PMID28870136-Compound-46
NT5E (TTD) -> PMID28870136-Compound-53
NT5E (TTD) -> PMID28870136-Compound-55
NT5E (TTD) -> PMID28870136-Compound-58
NT5E (TTD) -> PMID28870136-Compound-64
NT5E (TTD) -> PMID29166791-Compound-AMPCP
NT5E (TTD) -> PMID28870136-Compound-38
NT5E (TTD) -> PMID28870136-Compound-41
NT5E (TTD) -> PMID28870136-Compound-44
NT5E (TTD) -> PMID28870136-Compound-52
NT5E (TTD) -> PMID28870136-Compound-56
NT5E (TTD) -> PMID28870136-Compound-57
NT5E (TTD) -> PMID28870136-Compound-59
NT5E (TTD) -> PMID28870136-Compound-60
NT5E (TTD) -> PMID28870136-Compound-63
NT5E (TTD) -> PMID28870136-Compound-67
NT5E (TTD) -> PMID28870136-Compound-68
NT5E (TTD) -> PMID28870136-Compound-40
NT5E (TTD) -> PMID28870136-Compound-43
NT5E (TTD) -> PMID28870136-Compound-45
